Organism: Mus musculus
Source: Mouse Genome Informatics, Mammalian Phenotype annotations of single-gene genotypes

Genes whose perturbation gives this phenotype (3):
- Gldc (glycine decarboxylase): Gldc<Gt(EUCG0001d02)Hmgu>/Gldc<Gt(EUCG0001d02)Hmgu> PMID:25736695
- Slc6a19 (solute carrier family 6 (neurotransmitter transporter), member 19): Slc6a19<tm1Dgen>/Slc6a19<tm1Dgen> PMID:21636576
- Slc6a18 (solute carrier family 6 (neurotransmitter transporter), member 18): Slc6a18<tm1Mca>/Slc6a18<tm1Mca> PMID:15121838

Phenotype: hyperglycinuria
excretion of excessive amounts of glycine in the urine
Identifier: MP:0030616
Synonyms: glycinuria; increased urine glycine level
Parent terms: is a aminoaciduria; is a increased glycine level
